growth in exponential phase: delayed (methyl methanesulfonate)
Saccharomyces cerevisiae S288C, Saccharomyces Genome Database phenotype annotations

Parent terms: is a growth in exponential phase: delayed

Genes whose perturbation gives this phenotype (1):
- NFI1 (SUMO ligase NFI1): null, classical genetics, delayed growth when chronically exposed to MMS-induced DNA damage PMID:23122649
